Organism: Homo sapiens
Source: DGIdb

Targets (4):
- LCK (LCK proto-oncogene, Src family tyrosine kinase): inhibitor; GuideToPharmacology
- SYK (spleen associated tyrosine kinase): inhibitor; GuideToPharmacology
- ITK (IL2 inducible T cell kinase): inhibitor; GuideToPharmacology
- TXK (TXK tyrosine kinase): inhibitor; GuideToPharmacology

Compound: COMPOUND 7 [PMID: 22464456]
